# ZSCAN29 (zinc finger and SCAN domain containing 29)

Organism: Homo sapiens
Source: ChEA3 tissue library, hematopoietic
Content: genes co-expressed with the factor in samples of this tissue

Co-expressed genes (300):
RP11-113K21.1, RP11-730A19.7, ACAD11, RP3-495O10.1, SCMH1, SDR42E1, PRSS3P1, ZDHHC5, AC092568.1, AF213884.1, RP11-173M1.5, SDCBP2, RP11-272G22.2, AC066692.3, ZNF705B, RP11-90D4.4, RP11-325L12.3, ZNF705G, INSYN2A, OR52U1P, RP11-307N16.6, RP11-804H8.5, VN1R85P, C4orf51, RP11-442P12.2,
TAS2R50, TOMM22P6, CAP2P1, AC006042.8, ZNF225, B4GALT6, SERPINA2, AC013267.1, MRTFB, RPL36AP48, MTCO1P19, RP11-493E3.2, AC005077.14, RP11-365H23.1, RP11-803B1.2, HMGB1P41, ZNF676, TSHB, RBBP8P1, OR13G1, NUTF2P5, RP11-702H23.2, RPSAP6, RP11-829H16.1, SDHCP3,
ZNF705EP, IKZF2, TRPC3, TAAR6, RP5-1047A19.6, SNRPGP4, MTCO3P42, RP5-891H21.5, RP11-758N13.3, ZNF100, CD40LG, CAB39L, TRAPPC8, ATP8A2P2, COX6CP12, RP1-164L12.1, ADAM22, GVINP1, FAM241A, KTN1, LL0XNC01-116E7.5, SFPQP1, MAPKAPK5, PPM1D, ZNF382,
LNPEP, RP11-140L24.4, ZNF527, SLC37A3, VN1R67P, GFRA2, PEF1, BRWD1P2, DRG1, RP11-403F21.4, RPSAP44, TRBJ2-1, MIMS1, TNRC6A, RP11-12M9.4, DZIP3, FUBP1, VPS13C, PPP1R3B, ATM, FBXO34, MST1, RPSAP21, SLC31A1P1, RP11-101P17.15,
SFT2D2, THNSL1, RP11-72M10.4, WNT8B, ACTR3C, CTD-2017D15.1, P2RY14, RP11-841C19.1, PARGP1, RP11-64B16.2, ABCF2P2, KIAA1143, RP11-195B21.3, HMGB3P24, ACP6, RPSAP26, NUP153, DDX17, TRBV7-2, RP11-44F14.4, OR7E43P, FAM91A3P, HNRNPH3, RPS6KC1, AC006195.2,
MBTD1, DNASE1L2, RP11-1223D19.5, RP4-566D2.1, ZHX1, CBL, CKS1BP5, ESRRAP2, DSG2, TRBJ2-2, MRPL53P1, OFD1P4Y, ACOT6, PLEKHA2, CHD8, FBXO11, AC138645.1, ANKRD33B, OGT, USP34, TMEM108, RP11-432M8.19, RP11-44N12.4, RP11-160C18.4, TOM1L1,
SLK, AP000344.4, PRPF38B, PRP4K, RP5-945F2.1, YJEFN3, RPS7P13, RP11-603K19.1, SULT1A2, ADH1C, KIF13B, TP53INP1, SRSF4, PFN1P9, ENTPD4, ABLIM2, RP11-33O4.2, RBM39, DLG1, CTD-2290P7.1, AC007000.10, VPS26AP1, LAMB4, CRYZP2, XIAP,
TIGD7, ZNF507, RP13-93L13.1, ARIH2OS, KRAS, AF111168.1, EFNB3, RP11-383J24.2, CTD-2311M21.2, KLHL5, HELZ, TASOR, EIF4EP1, LDHAP4, GON7, FABP5P11, GCNT1P3, RYBP, FAR2P3, CDK6, NPHP1, CYCSP43, RP11-311B14.1, KRT15, CDRT15,
ZNF484, RHBDL3, GLDC, CDRT15L2, MED13, RP4-635A23.4, CECR2, FAM53C, BDP1, QTMAN, B3GNT7, RP11-15B24.3, RP11-457D20.2, TRIM54, G3BP1, UHMK1, KAT6A, SSU72, ZNF816-ZNF321P, CNTNAP5, EXOC8, SEPTIN7P5, MATK, CGA, TRIM77,
RP11-125O5.2, EPN3, GSK3B, RP11-100G15.12, MED14P1, RCOR3, NOP2, TSEN15, GNAI1, MUC6, TRDMT1, ESRP2, CDRT15P1, NIPSNAP3B, AMHR2, GPATCH8, RGL3, SNX18P2, CNFN, RP11-822E23.3, MTM1, SNX2, BNIP3P18, MSI2, FTLP10,
ZC4H2, OR51J1, EEF1E1P1, CYCSP19, HMGB1P42, ZC3H11A, RP11-754I20.3, PTPRVP, CTD-2017C7.3, AC254944.1, EXD2, DIP2A, KATNAL1, L3HYPDH, PPP1R3G, NDUFS4, AC004980.10, PIP4P2, ZNF253, KRT18P3, MLH3, IL17RB, ATG2B, IREB2, ALKBH3,
BMS1P2, VPS36, ARGLU1, RP11-797H7.1, AC026348.1, GYG2, KIAA0825, RP11-353N4.5, BNIP2, AC007677.2, CT47B1, KCTD19, RP11-302F12.2, ETS1, ZNF608, OCLM, RP11-501C14.7, STRN, SIRT5, UBE2FP1, FGFR4, TIMM8A, PLA2G4D, PPM1B, ZFX
